lymphoproliferative disorders
Homo sapiens, Harmonizome dataset GAD Gene-Disease Associations

Set type: disease
Association: gene-disease associations curated from genetic association studies
Measurement: genetic association by data aggregation from genome-wide association and other genetic association studies

Genes (19):
ITGB3 MTHFR TNF IL6 IL1R1 GATA1 IL1A IL10 LTA HLA-B F5 HLA-A ABCB1 TNFRSF1A F2 GP1BA TPMT IL10RA TNFRSF1B
